# allergies

Organism: Homo sapiens
Source: Harmonizome dataset GeneRIF Biological Term Annotations
Set type: biological term
Association: gene-biological term associations from literature-supported statements describing functions of genes
Measurement: association by literature curation

Genes (22):
- CCL17 (C-C motif chemokine ligand 17)
- CD14 (CD14 molecule)
- FCER2 (Fc epsilon receptor II)
- FLG (filaggrin)
- GSTM1 (glutathione S-transferase mu 1)
- GSTP1 (glutathione S-transferase pi 1)
- GSTT1 (glutathione S-transferase theta 1)
- GZMB (granzyme B)
- HAVCR2 (hepatitis A virus cellular receptor 2)
- IL13 (interleukin 13)
- IL4 (interleukin 4)
- IL4R (interleukin 4 receptor)
- LMAN1 (lectin, mannose binding 1)
- MBP (myelin basic protein)
- MS4A2 (membrane spanning 4-domains A2)
- NOD1 (nucleotide binding oligomerization domain containing 1)
- RNASE3 (ribonuclease A family member 3)
- SFTPA1 (surfactant protein A1)
- SFTPD (surfactant protein D)
- STAT3 (signal transducer and activator of transcription 3)
- TLR2 (toll like receptor 2)
- TLR4 (toll like receptor 4)
